Organism: Rattus norvegicus
Source: Alliance of Genome Resources disease annotations
Evidence codes: IEA electronic annotation

Associated genes (1):
- Tcf12 (transcription factor 12): implicated via orthology, IEA based on TCF12 (Hsa)

Disease: craniosynostosis 3
A craniosynostosis that has material basis in heterozygous mutation in the TCF12 gene on chromosome 15q21.
Identifier: DOID:0061011
Synonyms: coronal craniosynostosis; CRS3; TCF12-RELATED CRANIOSYNOSTOSIS
Parent terms: is a autosomal dominant disease; is a craniosynostosis
